chemical synaptic transmission
Caenorhabditis elegans, Gene Ontology annotations

The vesicular release of classical neurotransmitter molecules from a presynapse, across a chemical synapse, the subsequent activation of neurotransmitter receptors at the postsynapse of a target cell (neuron, muscle, or secretory cell) and the effects of this activation on the postsynaptic membrane potential and ionic composition of the postsynaptic cytosol. This process encompasses both spontaneous and evoked release of neurotransmitter and all parts of synaptic vesicle exocytosis. Evoked transmission starts with the arrival of an action potential at the presynapse.

Identifier: GO:0007268
Parent terms: is a anterograde trans-synaptic signaling
Child terms with annotated genes: synaptic transmission, dopaminergic (6); neurotransmitter secretion (35); neuron-neuron synaptic transmission (2); synaptic transmission, cholinergic (79); neuromuscular synaptic transmission (10); synaptic transmission, glutamatergic (12); synaptic transmission, GABAergic (15); spontaneous synaptic transmission (1); chemical synaptic transmission, postsynaptic (66)
Aspect: biological process
Evidence codes: IBA biological aspect of ancestor; IEA electronic annotation; IMP mutant phenotype; ISS sequence or structural similarity

Genes annotated directly (10):
- aex-3 (MAP kinase-activating death domain protein): involved in, IMP PMID:9136770
- gab-1 (Gamma-aminobutyric acid receptor subunit beta): involved in, ISS PMID:12421359
- acr-15 (Acetylcholine receptor subunit alpha-type acr-15): involved in, IMP PMID:11967372; IEA
- cab-1 (Protein cab-1): involved in, IMP PMID:10970871
- unc-64 (Syntaxin-1A homolog): involved in, IMP PMID:1945043
- acr-11 (AcetylCholine Receptor): involved in, IMP PMID:11967372; IEA
- cdk-5 (Cyclin-dependent-like kinase 5): involved in, IMP PMID:22699897
- atx-3 (Ataxin-3 homolog): involved in, IMP PMID:16805848
- lnp-1 (Endoplasmic reticulum junction formation protein lunapark;Endoplasmic reticulum junction formation protein lunapark-1): involved in, IMP PMID:18279315
- unc-37 (Transcription factor unc-37): involved in, IMP PMID:10557206

Genes annotated directly: involved in, IEA (17):
- unc-13 (Phorbol ester/diacylglycerol-binding protein unc-13;Protein kinase C)
- acr-25 (AcetylCholine Receptor)
- dys-1 (Dystrophin;Dystrophin-1)
- lgc-4 (Ligand-gated ion channel 4)
- acr-16 (Acetylcholine receptor subunit alpha-type acr-16)
- acr-21 (AcetylCholine Receptor)
- acr-6 (AcetylCholine Receptor)
- acr-19 (AcetylCholine Receptor)
- lev-8 (AcetylCholine Receptor)
- acr-8 (AcetylCholine Receptor)
- rpy-1 (43 kDa receptor-associated protein of the synapse homolog)
- acr-9 (AcetylCholine Receptor)
- acr-14 (AcetylCholine Receptor)
- acr-7 (Acetylcholine receptor subunit alpha-type acr-7)
- eat-2 (Neuronal acetylcholine receptor subunit eat-2)
- unc-38 (Acetylcholine receptor subunit alpha-type unc-38)
- acr-10 (AcetylCholine Receptor)

Genes annotated directly: involved in, IBA (20):
- dlg-1 (Disks large homolog 1)
- dop-1 (Dopamine receptor 1)
- dop-2 (Dopamine receptor 2)
- dop-4 (Dopamine receptor 4)
- dop-5 (G-protein coupled receptors family 1 profile domain-containing protein)
- dop-6 (G-protein coupled receptors family 1 profile domain-containing protein)
- gar-1 (G-protein coupled receptors family 1 profile domain-containing protein;putative muscarinic acetylcholine receptor gar-1)
- gar-2 (G-protein coupled receptors family 1 profile domain-containing protein;Muscarinic acetylcholine receptor gar-2)
- gar-3 (Muscarinic acetylcholine receptor gar-3)
- lin-10 (Protein lin-10)
- nlg-1 (Carboxylesterase type B domain-containing protein;Neuroligin-1)
- octr-1 (G-protein coupled receptors family 1 profile domain-containing protein)
- sec-8 (Exocyst complex component 4)
- ser-3 (G-protein coupled receptors family 1 profile domain-containing protein)
- ser-6 (G-protein coupled receptors family 1 profile domain-containing protein)
- ser-7 (G-protein coupled receptors family 1 profile domain-containing protein)
- tag-89 (G-protein coupled receptors family 1 profile domain-containing protein)
- tyra-3 (G-protein coupled receptors family 1 profile domain-containing protein)
- unc-17 (Vesicular acetylcholine transporter unc-17)
- unc-2 (Voltage-dependent calcium channel type A subunit alpha-1)

Further genes annotated to more specific terms (150):
abts-1 acc-1 acc-2 acc-3 acc-4 ace-1 ace-3 acr-17 acr-18 acr-2 acr-20 acr-23 acr-24 acr-3 acr-5 aex-4 avr-14 avr-15 best-1 casy-1 cat-2 cdka-1 cha-1 cla-1 cle-1
cpx-1 cup-4 dat-1 deg-3 des-2 dgk-1 DH11.5 dhc-1 dhhc-14 dkf-1 dnj-14 dop-3 eat-4 egl-21 egl-3 exp-1 fat-3 glc-1 glc-2 glc-4 glr-1 glr-2 glr-3 glr-4 glr-5
glr-6 glr-7 hipr-1 lev-1 lgc-1 lgc-10 lgc-11 lgc-12 lgc-13 lgc-14 lgc-15 lgc-16 lgc-17 lgc-18 lgc-19 lgc-20 lgc-21 lgc-22 lgc-23 lgc-24 lgc-25 lgc-26 lgc-27 lgc-28 lgc-29
lgc-30 lgc-31 lgc-32 lgc-33 lgc-34 lgc-35 lgc-36 lgc-37 lgc-38 lgc-39 lgc-40 lgc-41 lgc-42 lgc-43 lgc-44 lgc-45 lgc-46 lgc-47 lgc-48 lgc-49 lgc-5 lgc-50 lgc-51 lgc-52 lgc-53
lgc-54 lgc-55 lgc-56 lgc-57 lgc-58 lgc-6 lgc-7 lgc-8 lgc-9 lin-7 lis-1 mfsd-6 mod-1 nid-1 nmr-2 nud-2 pbo-5 pbo-6 pkc-1 rab-10 rab-3 rab-5 rbf-1 ric-3 ric-4
ric-7 snap-29 snb-1 snf-6 snn-1 snpn-1 snt-1 snt-2 snt-3 snt-4 snt-5 snt-6 syd-2 T27E4.1 unc-10 unc-104 unc-18 unc-29 unc-31 unc-32 unc-63 unc-75 uncp-18 vglu-2 vglu-3
